Gene list: pdzd2
Species: Homo sapiens
Database: Harmonizome dataset GeneRIF Biological Term Annotations
Description: PDZ domain containing 2. Proteins containing PDZ domains have been shown frequently to bind the C-termini of transmembrane receptors or ion channels. They have also been shown to bind to other PDZ domain proteins and could possibly be involved in intracellular signalling. The protein encoded by this gene contains six PDZ domains and shares sequence similarity with pro-interleukin-16 (pro-IL-16). Like pro-IL-16, the encoded protein localizes to the endoplasmic reticulum and is thought to be cleaved by a caspase to produce a secreted peptide containing two PDZ domains. In addition, this gene is upregulated in primary prostate tumors and may be involved in the early stages of prostate tumorigenesis. [provided by RefSeq, Jul 2008] (NCBI Entrez Gene Database, 23037)
Set type: biological term
Association: gene-biological term associations from literature-supported statements describing functions of genes
Measurement: association by literature curation

Genes (3):
GOLPH3, PDZD2, MTMR12
